Cortical thymic epithelial cell, Thymus
Mus musculus, CellMarker 2.0

Cell Ontology: CL:0002364
Papers: Cell-type-specific role of lamin-B1 in thymus development and its inflammation-driven reduction in thymus aging. Aging cell 2019 (PMID 30968547)
Tissue: Thymus
Condition: normal

Marker genes (3):
- Enpep (glutamyl aminopeptidase): reported as Ly51; experiment (PMID 30968547)
- MHCII: experiment (PMID 30968547)
- Epcam (epithelial cell adhesion molecule): experiment (PMID 30968547)
